Compounds and their targets, Probes & Drugs
Organism: Homo sapiens
Each line gives the genes, then the name.

GSTO1 (covalent; biochemical pActivity 6.24) -> PD169734
GSTO1 (covalent; biochemical pActivity 6.24) -> PD169735
GSTO1 (covalent; biochemical pActivity 6.28) -> PD169719
GSTO1 (covalent; biochemical pActivity 6.33) -> PD169696
GSTO1 (covalent; biochemical pActivity 6.4) -> PD169705
GSTO1 (covalent; biochemical pActivity 6.44) -> PD169725
GSTO1 (covalent; biochemical pActivity 6.47) -> PD169738
GSTO1 (covalent; biochemical pActivity 6.52) -> PD169689
GSTO1 (covalent; biochemical pActivity 6.56) -> PD169736
GSTO1 (covalent; biochemical pActivity 6.57) -> PD169711
GSTO1 (covalent; biochemical pActivity 6.57) -> PD169753
GSTO1 (covalent; biochemical pActivity 6.64) -> PD169721
GSTO1 (covalent; biochemical pActivity 6.66) -> PD169694
GSTO1 (covalent; biochemical pActivity 6.68) -> PD169751
GSTO1 (covalent; biochemical pActivity 6.7) -> PD169739
GSTO1 (covalent; biochemical pActivity 6.72) -> PD169730
GSTO1 (covalent; biochemical pActivity 6.74) -> PD169741
GSTO1 (covalent; biochemical pActivity 6.8) -> PD169732
GSTO1 (covalent; biochemical pActivity 6.82) -> PD169716
GSTO1 (covalent; biochemical pActivity 6.82) -> PD169749
GSTO1 (covalent; biochemical pActivity 6.89) -> PD169750
GSTO1 (covalent; biochemical pActivity 7.1) -> PD169718
GSTO1 (covalent; biochemical pActivity 7.4) -> PD169728
GSTO1 (covalent; biochemical pActivity 7.52) -> PD169720
GSTO1 (covalent; biochemical pActivity 7.6) -> PD169724
GSTO1 (covalent; biochemical pActivity 8.25) -> PD169729
GSTO1 (covalent; biochemical pActivity 9.49) -> PD169727
GSTO1 (covalent; biochemical pActivity 9.66) -> PD169726
GSTO1 (inhibitor; biochemical pActivity 6.6) -> compound 25 [PMID: 32105470]
GSTO1 (inhibitor; covalent) -> PD193765
GSTO1 (inhibitor; covalent) -> PD194184
GSTO1 (inhibitor; covalent) -> PD194192
GSTO1 (inhibitor; covalent; biochemical pActivity 6.13) -> PD169731
GSTO1 (inhibitor; covalent; biochemical pActivity 6.43) -> PD169715
GSTO1 (inhibitor; covalent; biochemical pActivity 6.77) -> PD169691
GSTO1 (inhibitor; covalent; biochemical pActivity 6.89) -> GSTO1-IN-1
GSTO1 (inhibitor; covalent; biochemical pActivity 7.29) -> PD169722
GSTP1 (biochemical pActivity 5.13); GSTM2 (biochemical pActivity 7.16) -> PD082839
GSTP1 (biochemical pActivity 5.75); GSTM2 (biochemical pActivity 7.16) -> PD082274
GSTP1 (biochemical pActivity 5.84); GSTM2 (biochemical pActivity 7.85) -> NBDHEX
